# abnormal cephalic neural fold morphology

Organism: Mus musculus
Source: Mouse Genome Informatics, Mammalian Phenotype annotations of single-gene genotypes

any structural anomaly of the elevated margins of the neural groove that are located in the future cephalic region of the embryo

Genes whose perturbation gives this phenotype (10):
- Axin1 (axin 1): Axin1<Fu-ki>/Axin1<Fu-ki> PMID:8536979; Axin1<Fu-ki>/Axin1<Fu-Tg1> PMID:8536979
- Cnbp (cellular nucleic acid binding protein): Cnbp<m1Hrb>/Cnbp<m1Hrb> PMID:12588852
- Csk (c-src tyrosine kinase): Csk<tm1Sor>/Csk<tm1Sor> PMID:7685657
- Efna5 (ephrin A5): Efna5<tm1Ddmo>/Efna5<tm1Ddmo> PMID:11089974
- Otx2 (orthodenticle homeobox 2): Otx2<tm1(OTX1)Asim>/Otx2<tm1(OTX1)Asim> PMID:9811592
- Ovol2 (ovo like zinc finger 2): Ovol2<tm1Xdai>/Ovol2<tm1Xdai> PMID:16423343
- Pabir1 (PP2A A alpha (PPP2R1A) and B55A (PPP2R2A) interacting phosphatase regulator 1): Pabir1<em2Yhua>/Pabir1<+> PMID:36715298
- Pdpk1 (3-phosphoinositide dependent protein kinase 1): Pdpk1<tm1.2Mlw>/Pdpk1<tm1.2Mlw> PMID:12110585
- Rtel1 (regulator of telomere elongation helicase 1): Rtel1<tm1Pml>/Rtel1<tm1Pml> PMID:15210109
- Ssbp3 (single-stranded DNA binding protein 3): Ssbp3<Tg(SOD1)1Hssk>/Ssbp3<Tg(SOD1)1Hssk> PMID:15857913

Identifier: MP:0011259
Synonyms: abnormal anterior neural fold morphology; abnormal cranial neural fold morphology
Parent terms: is a abnormal neural fold morphology
